Gene list: GOMF_ARACHIDONATE_5_6_EPOXYGENASE_ACTIVITY
Species: Mus musculus
Database: MSigDB 2026.2.Mm, GO molecular function
Description: arachidonate 5,6-epoxygenase activity
Exact source: GO:0106301

Members (8):
Cyp2j11, Cyp2j12, Cyp2j13, Cyp2j5, Cyp2j6, Cyp2j7, Cyp2j8, Cyp2j9
